Organism: Caenorhabditis elegans
Source: Gene Ontology annotations
Aspect: molecular function
Evidence codes: IEA electronic annotation

Genes annotated directly (2):
- dhs-11: enables, IEA
- dhs-25: enables, IEA

GO term: testosterone dehydrogenase (NAD+) activity
Catalysis of the reaction: testosterone + NAD+ = androst-4-ene-3,17-dione + NADH.
Identifier: GO:0047035
Synonyms: testosterone 17-beta-dehydrogenase (NAD+) activity; testosterone 17b-dehydrogenase activity
Parent terms: is a 17-beta-hydroxysteroid dehydrogenase (NAD+) activity
